Disease: Congenital Disorder of Glycosylation with Defective Fucosylation 1
Species: Homo sapiens
Database: Rat Genome Database disease ontology annotations
Identifier: DOID:9003434
Synonyms: CDGF1; FUT8-RELATED CONDITION
Parent terms: is a Congenital Disorder of Glycosylation with Defective Fucosylation
Evidence codes: IAGP association of genotype and phenotype

Genes annotated directly (1):
- FUT8 (fucosyltransferase 8): IAGP from ClinVar; IAGP from OMIM; IAGP from ClinVar PMID:24033266; 3 more
